blue color blindness
Danio rerio, Alliance of Genome Resources disease annotations

A color blindness that is characterized by a selective deficiency of blue vision, has material basis in autosomal dominant inheritance of a mutation in the OPN1SW gene and is associated with a deficiency or absence of blue-sensitive cone photoreceptor function.

Identifier: DOID:11661
Synonyms: blue colorblindness; CBT; COLORBLINDNESS, TRITAN; COLORBLINDNESS, TRITANOPIC; OPN1SW-RELATED CONDITION; tritan defect
Parent terms: is a autosomal dominant disease; is a color blindness
Evidence codes: IEA electronic annotation

Associated genes (1):
- opn1sw1 (opsin 1 (cone pigments), short-wave-sensitive 1): implicated via orthology, IEA based on OPN1SW (Hsa)
